# PMC3564263-msb201265-s7.xls-Down-regulated genes-Intracellular Signaling Cascade

Organism: Homo sapiens
Source: Enrichr library Rummagene signatures
Set type: gene sets mined from supplementary tables of open-access papers
Resource: https://rummagene.com/

Labelled down (54):
- LATS2 (large tumor suppressor kinase 2)
- HMGB1 (high mobility group box 1)
- PTPN13 (protein tyrosine phosphatase non-receptor type 13)
- PPM1A (protein phosphatase, Mg2+/Mn2+ dependent 1A)
- PDGFA (platelet derived growth factor subunit A)
- RAP1A (RAP1A, member of RAS oncogene family)
- CDS1 (CDP-diacylglycerol synthase 1)
- WDFY1 (WD repeat and FYVE domain containing 1)
- GAB1 (GRB2 associated binding protein 1)
- RAB29 (RAB29, member RAS oncogene family)
- PLEKHG2 (pleckstrin homology and RhoGEF domain containing G2)
- ALS2 (alsin Rho guanine nucleotide exchange factor ALS2)
- FKBP2 (FKBP prolyl isomerase 2)
- RASGRP2 (RAS guanyl releasing protein 2)
- DAB2 (DAB adaptor protein 2)
- MYH9 (myosin heavy chain 9)
- BTRC (beta-transducin repeat containing E3 ubiquitin protein ligase)
- EEF1G (eukaryotic translation elongation factor 1 gamma)
- VRK1 (VRK serine/threonine kinase 1)
- ARHGAP12 (Rho GTPase activating protein 12)
- PLCD1 (phospholipase C delta 1)
- FGFR1 (fibroblast growth factor receptor 1)
- FKBP9 (FKBP prolyl isomerase 9)
- ZNF106 (zinc finger protein 106)
- GSK3B (glycogen synthase kinase 3 beta)
- FBXO15 (F-box protein 15)
- RACGAP1 (Rac GTPase activating protein 1)
- CHM (CHM Rab escort protein)
- FGFR2 (fibroblast growth factor receptor 2)
- RAB12 (RAB12, member RAS oncogene family)
- CDK12 (cyclin dependent kinase 12)
- TRIB1 (tribbles pseudokinase 1)
- NOS1 (nitric oxide synthase 1)
- DUSP12 (dual specificity phosphatase 12)
- GIPC1 (GIPC PDZ domain containing family member 1)
- SPSB4 (splA/ryanodine receptor domain and SOCS box containing 4)
- ECT2 (epithelial cell transforming 2)
- MAPK1 (mitogen-activated protein kinase 1)
- SCAP (SREBF chaperone)
- IQGAP1 (IQ motif containing GTPase activating protein 1)
- SEMA4B (semaphorin 4B)
- RPS6KB1 (ribosomal protein S6 kinase B1)
- RAN (RAN, member RAS oncogene family)
- PPA2 (inorganic pyrophosphatase 2)
- DUSP6 (dual specificity phosphatase 6)
- PTPN2 (protein tyrosine phosphatase non-receptor type 2)
- PEF1 (penta-EF-hand domain containing 1)
- MYO1B (myosin IB)
- DYNC1LI2 (dynein cytoplasmic 1 light intermediate chain 2)
- FKBP8 (FKBP prolyl isomerase 8)
- IQGAP3 (IQ motif containing GTPase activating protein 3)
- PPP1CC (protein phosphatase 1 catalytic subunit gamma)
- ELP1 (elongator acetyltransferase complex subunit 1)
- STK38 (serine/threonine kinase 38)

Study: PMC3564263
